Set: PMC4407352-12916 2015 329 MOESM1 ESM.docx-2-Additional Table 2A Associations Of Genome-Wide Significant AMD Hitsa With TSH And FT4 Levels Look-Up In TSH-FT4 GWASb
Species: Homo sapiens
Database: Enrichr library Rummagene signatures
Study: PMC4407352
Set type: gene sets mined from supplementary tables of open-access papers
Resource: https://rummagene.com/

Labelled up (17):
- TIMP3 (TIMP metallopeptidase inhibitor 3)
- CFH (complement factor H)
- ADAMTS9 (ADAM metallopeptidase with thrombospondin type 1 motif 9)
- SLC16A8 (solute carrier family 16 member 8)
- APOE (apolipoprotein E)
- C3 (complement C3)
- B3GLCT (beta 3-glucosyltransferase)
- LIPC (lipase C, hepatic type)
- TNFRSF10B (TNF receptor superfamily member 10b)
- TNFRSF10A (TNF receptor superfamily member 10a)
- TGFBR1 (transforming growth factor beta receptor 1)
- VEGFA (vascular endothelial growth factor A)
- RAD51B (RAD51 paralog B)
- CFI (complement factor I)
- TNFRSF10C (TNF receptor superfamily member 10c)
- TNFRSF10D (TNF receptor superfamily member 10d)
- COL10A1 (collagen type X alpha 1 chain)
